Gene set: ARACHIDONIC ACID
Species: Homo sapiens
Database: Harmonizome dataset DGIdb Drug Targets 2026
Description: A long-chain fatty acid that is a C20, polyunsaturated fatty acid having four (Z)-double bonds at positions 5, 8, 11 and 14. (Chemical Entities of Biological Interest Ontology, CHEBI_15843)
Link: https://dgidb.org/results?searchType=drug&searchTerms=ARACHIDONIC ACID
Set type: drug
Association: protein-drug associations by data aggregation and curation
Measurement: association by data aggregation

Genes (23):
- KCNK4 (potassium two pore domain channel subfamily K member 4)
- CYP4F2 (cytochrome P450 family 4 subfamily F member 2)
- KCNK18 (potassium two pore domain channel subfamily K member 18)
- CLCN2 (chloride voltage-gated channel 2)
- KCNJ4 (potassium inwardly rectifying channel subfamily J member 4)
- KCNK3 (potassium two pore domain channel subfamily K member 3)
- KCNK2 (potassium two pore domain channel subfamily K member 2)
- KCNK10 (potassium two pore domain channel subfamily K member 10)
- PRKCZ (protein kinase C zeta)
- TRPM2 (transient receptor potential cation channel subfamily M member 2)
- TRPC6 (transient receptor potential cation channel subfamily C member 6)
- KAT2A (lysine acetyltransferase 2A)
- ALOX15 (arachidonate 15-lipoxygenase)
- RECQL (RecQ like helicase)
- USP1 (ubiquitin specific peptidase 1)
- HPGD (15-hydroxyprostaglandin dehydrogenase)
- POLK (DNA polymerase kappa)
- KDM4E (lysine demethylase 4E)
- ALDH1A1 (aldehyde dehydrogenase 1 family member A1)
- HSD17B10 (hydroxysteroid 17-beta dehydrogenase 10)
- MAPT (microtubule associated protein tau)
- VDR (vitamin D receptor)
- EHMT2 (euchromatic histone lysine methyltransferase 2)
